Organism: Gallus gallus
Source: Gene Ontology annotations
Aspect: biological process
Evidence codes: IEA electronic annotation

Genes annotated directly (3):
- IL10 (interleukin 10): involved in, IEA
- NFKBIZ (NFKB inhibitor zeta): involved in, IEA
- STAT4 (signal transducer and activator of transcription 4): involved in, IEA

Further genes annotated to more specific terms (2):
- MTOR (mechanistic target of rapamycin)
- TBX21 (T-box transcription factor 21)

GO term: T-helper 1 cell differentiation
The process in which a relatively unspecialized T cell acquires the specialized features of a T-helper 1 (Th1) cell. A Th1 cell is a CD4-positive, alpha-beta T cell that has the phenotype T-bet-positive and produces interferon-gamma.
Identifier: GO:0045063
Parent terms: is a alpha-beta T cell activation involved in immune response; is a T cell differentiation involved in immune response; is a T-helper cell differentiation; part of T-helper 1 type immune response
Child terms with annotated genes: T-helper 1 cell lineage commitment (2)
